LATS1
Homo sapiens, miEAA, miRTarBase mature

microRNAs (15):
hsa-miR-1976, hsa-miR-103a-3p, hsa-miR-3691-3p, hsa-miR-4297, hsa-miR-3614-3p, hsa-miR-335-5p, hsa-miR-6727-3p, hsa-miR-16-5p, hsa-miR-122-3p, hsa-miR-4279, hsa-miR-4722-3p, hsa-miR-21-5p, hsa-miR-5697, hsa-miR-6747-3p, hsa-miR-5581-5p
